Gene set: AFF4
Species: Homo sapiens
Database: Harmonizome dataset NURSA Protein-Protein Interactions
Description: AF4/FMR2 family, member 4. The protein encoded by this gene belongs to the AF4 family of transcription factors involved in leukemia. It is a component of the positive transcription elongation factor b (P-TEFb) complex. A chromosomal translocation involving this gene and MLL gene on chromosome 11 is found in infant acute lymphoblastic leukemia with ins(5;11)(q31;q31q23). [provided by RefSeq, Oct 2011] (NCBI Entrez Gene Database, 27125)
Link: http://www.ncbi.nlm.nih.gov/gene/27125
Set type: interacting protein
Association: protein-protein associations by co-occurrence of proteins in complexes recovered using IP-MS
Measurement: protein complex by immuno-precipitation followed by mass spectrometry

Genes (8):
- ELL2 (elongation factor for RNA polymerase II 2)
- AFF1 (ALF transcription elongation factor 1)
- MLLT1 (MLLT1 super elongation complex subunit)
- MLLT3 (MLLT3 super elongation complex subunit)
- CCNT1 (cyclin T1)
- ASAP2 (ArfGAP with SH3 domain, ankyrin repeat and PH domain 2)
- EAF1 (ELL associated factor 1)
- FGR (FGR proto-oncogene, Src family tyrosine kinase)
